# Posterior corneal stroma punctiform multicolored opacities

Organism: Homo sapiens
Source: Human Phenotype Ontology gene annotations

Thin, punctiform elements of various colors in the posterior stroma of the cornea, immediately anterior to Descemet membrane. The elements are visible to direct and indirect illumination.

Genes with this phenotype in their diseases (1):
- PRDX3 (peroxiredoxin 3): corneal dystrophy, punctiform and polychromatic pre-descemet (OMIM:619871)

Identifier: HP:0034327
Synonyms: Punctiform multicolored opacities in the posterior corneal stroma; Punctiform multicoloured opacities in the posterior corneal stroma
Parent terms: is a Abnormal corneal stroma morphology
